Organism: Homo sapiens
Source: DisGeNET, all sources
Class: Disease or Syndrome

Score 0.3 or more (1):
- ABCB1 (ATP binding cassette subfamily B member 1)

Score below 0.1, mostly text-mined (12):
- ABO (ABO, alpha 1-3-N-acetylgalactosaminyltransferase and alpha 1-3-galactosyltransferase)
- AFP (alpha fetoprotein)
- ABCC6 (ATP binding cassette subfamily C member 6)
- CRP (C-reactive protein)
- FOXC1 (forkhead box C1)
- MEFV (MEFV innate immunity regulator, pyrin)
- ABCC1 (ATP binding cassette subfamily C member 1 (ABCC1 blood group))
- PAK3 (p21 (RAC1) activated kinase 3)
- TBC1D9 (TBC1 domain family member 9)
- NOD2 (nucleotide binding oligomerization domain containing 2)
- MARCKSL1 (MARCKS like 1)
- WLS (Wnt ligand secretion mediator)

Disease: COLCHICINE RESISTANCE
UMLS: C1861502
